MW Enzyme Metabolite Associations
Organism: Homo sapiens
Source: Harmonizome
Biomolecular interactions between metabolites and proteins curated from experimental studies

## 14,15-EpETrE
Genes: CYP2B6, CYP2C8, CYP2C9, CYP2J2, EPHX2

## 3-Iodo-L-tyrosine
Genes: THPO

## Methylimidazoleacetic acid
Genes: ALDH3A1

## Galactosylglycerol
Genes: GLA

## 1-Methyluric acid
An oxopurine that is 7,9-dihydro-1H-purine-2,6,8(3H)-trione substituted by a methyl group at N-1. It is one of the metabolites of caffeine found in human urine. (Chemical Entities of Biological Interest Ontology, CHEBI_68441)
Genes: SORD

## 8,9-DiHETrE
Genes: EPHX2

## 1,3-Diaminopropane
Genes: AOC3

## 4-Aminobutyraldehyde
Genes: ALDH1B1, ALDH2, ALDH3A2, ALDH7A1, ALDH9A1, AOC1

## 11,12-EpETrE
Genes: CYP2B6, CYP2C8, CYP2C9, CYP2J2, EPHX2

## O-Phospho-4-hydroxy-threonine
Genes: PSAT1

## 3,7-Dimethyluric acid
An oxopurine that is 7,9-dihydro-1H-purine-2,6,8(3H)-trione substituted by methyl groups at N-3 and N-7. (Chemical Entities of Biological Interest Ontology, CHEBI_68531)
Genes: SORD

## 5-Aminopentanal
An aldehyde that has formula C5H11NO. (Chemical Entities of Biological Interest Ontology, CHEBI_31130)
Genes: AOC3

## 1,7-Dimethyluric acid
An oxopurine that is 7,9-dihydro-1H-purine-2,6,8(3H)-trione substituted by methyl groups at N-1 and N-7. It is a metabolite of caffeine and is often found in human urine samples. (Chemical Entities of Biological Interest Ontology, CHEBI_68449)
Genes: CYP1A2, CYP2A6, CYP2A7, SORD

## Ketoisovaleric acid
Genes: BCAT1, BCAT2, BCKDHA, BCKDHB

## 5-Phosphomevalonic acid
Genes: MVK, PMVK

## 7-Methyluric acid
An oxopurine that has formula C6H6N4O3. (Chemical Entities of Biological Interest Ontology, CHEBI_80470)
Genes: SORD

## 5,6-DiHETrE
Genes: EPHX2

## Hydroxypyruvic acid
Genes: AGXT, GRHPR

## 4a-Hydroxytetrahydrobiopterin
A tetrahydropterin that is 5,6,7,8-tetrahydrobiopterin carrying an additional hydroxy substituent at the 4a-position. (Chemical Entities of Biological Interest Ontology, CHEBI_15374)
Genes: PAH, PCBD1, TDO2, TH, TPH1

## 8,9-EpETrE
Genes: CYP2B6, CYP2C9, CYP2J2, EPHX2

## Dihydrofolic acid
A folic acid derivative acted upon by dihydrofolate reductase to produce tetrahydrofolic acid. It interacts with bacteria during cell division and is targeted by various drugs to prevent nucleic acid synthesis. (Chemical Entities of Biological Interest Ontology, CHEBI_15633)
Genes: DHFR, DHFR2, FPGS, TYMS

## 2,3-Diphosphoglyceric acid
Genes: BPGM, MINPP1

## Phosphohydroxypyruvic acid
Genes: PHGDH, PSAT1

## Glucaric acid
A hexaric acid derived by oxidation of sugar such as glucose with nitric acid. (Chemical Entities of Biological Interest Ontology, CHEBI_17301)
Genes: ALDH1B1, ALDH2, ALDH3A2, ALDH7A1, ALDH9A1

## 4-Ketocyclophosphamide
Genes: CYP3A4

## Acetyl adenylate
Genes: ACSS1, ACSS2

## Pantothenic acid
A member of the class of pantothenic acids that is an amide formed from pantoic acid and beta-alanine. (Chemical Entities of Biological Interest Ontology, CHEBI_7916)
Genes: PANK1, PANK2, PANK3, VNN1

## 3-Hydroxyanthranilic acid
An aminobenzoic acid that is benzoic acid substituted at C-2 by an amine group and at C-3 by a hydroxy group. It is an intermediate in the metabolism of the amino acid tryptophan. (Chemical Entities of Biological Interest Ontology, CHEBI_15793)
Genes: CAT, HAAO, KYNU, METTL6

## 4-Pyridoxic acid
A methylpyridine that is 2-methylpyridine substituted by a hydroxy group at C-3, a carboxy group at C-4, and a hydroxymethyl group at C-5. (Chemical Entities of Biological Interest Ontology, CHEBI_17405)
Genes: AOX1

## 4-Hydroxyphenylacetaldehyde
Genes: ALDH3A1, AOC3, MAOA, MAOB

